Organism: Caenorhabditis elegans
Source: Gene Ontology annotations
Aspect: cellular component
Evidence codes: IBA biological aspect of ancestor

Genes annotated directly (1):
- dbn-1 (DreBriN 1/DreBriN-like (where Drebrin is from Developmentally REgulated BRaIN protein) family homolog): is active in, IBA

Further genes annotated to more specific terms (14):
ani-1, arl-13, C34F6.10, ccm-3, cdka-1, chdp-1, hum-7, let-92, mig-10, rack-1, sec-8, tiam-1, unc-40, unc-5

GO term: site of polarized growth
Any part of a cell where non-isotropic growth takes place.
Identifier: GO:0030427
Parent terms: is a cellular anatomical structure
Child terms with annotated genes: growth cone (13); growing cell tip (1)
